# Schwann cell development

Organism: Macaca mulatta
Source: Gene Ontology annotations
Aspect: biological process
Evidence codes: IEA electronic annotation

The process aimed at the progression of a Schwann cell over time, from initial commitment of the cell to a specific fate, to the fully functional differentiated cell. Schwann cells are found in the peripheral nervous system, where they insulate neurons and axons, and regulate the environment in which neurons function.

Genes annotated directly: involved in, IEA (10):
DAG1, ERBB2, ERBB3, GRB2, HRAS, MAP2K1, MAPK1, MAPK3, RAF1, SOS1

Further genes annotated to more specific terms (13):
- SOD1 (superoxide dismutase 1)
- NDRG1 (N-myc downstream regulated 1)
- CNTNAP1 (contactin associated protein 1)
- MYOC (myocilin)
- PALS1 (protein associated with LIN7 1, MAGUK p55 family member)
- PRX (periaxin)
- NCMAP (non-compact myelin associated protein)
- ARHGEF10 (Rho guanine nucleotide exchange factor 10)
- LGI4 (leucine rich repeat LGI family member 4)
- PI4KA (phosphatidylinositol 4-kinase alpha)
- ADGRG6 (adhesion G protein-coupled receptor G6)
- SIRT2 (sirtuin 2)
- PLEC (plectin)

Identifier: GO:0014044
Parent terms: is a glial cell development; part of Schwann cell differentiation
Child terms with annotated genes: myelination in peripheral nervous system (14)
